microRNA set: GO0050853 b cell receptor signaling pathway
Species: Rattus norvegicus
Database: miEAA, miRWalk GO mature

microRNAs (4):
- rno-miR-290
- rno-miR-15b-5p
- rno-miR-16-5p
- rno-miR-1-3p
